protein localization to Cajal body
Rattus norvegicus, Gene Ontology annotations

A process in which a protein is transported to, or maintained in, a location within a Cajal body.

Identifier: GO:1904867
Synonyms: protein localisation in Cajal body; protein localisation to Cajal body; protein localization in Cajal body
Parent terms: is a protein localization to nuclear body
Aspect: biological process
Evidence codes: IEA electronic annotation; ISO sequence orthology; ISS sequence or structural similarity

Genes annotated directly (1):
- Wrap53 (WD repeat containing, antisense to TP53): involved in, ISS; IEA; ISO
